Asplenia Syndrome
Homo sapiens, DisGeNET, curated associations

UMLS: C0175707
Class: Disease or Syndrome

Associated genes (5):
- GDF1 (growth differentiation factor 1): score 0.60; CTD, ORPHANET; 1 papers
- ACVR2B (activin A receptor type 2B): score 0.50; CTD; 1 papers
- CRIPTO (cripto, EGF-CFC family member): score 0.30; CTD; 1 papers
- LEFTY2 (left-right determination factor 2): score 0.30; CTD; 1 papers
- MMP21 (matrix metallopeptidase 21): score 0.30; CTD; 1 papers
